Organism: Canis lupus familiaris
Source: Gene Ontology annotations
Aspect: cellular component
Evidence codes: IBA biological aspect of ancestor; IEA electronic annotation

Genes annotated directly: part of, IEA (19):
A0A8I3MHD5, A0A8I3N2Q4, A0A8I3NMZ8, A0A8I3NTR6, A0A8I3NWB0, A0A8I3PNY6, A0A8I3PRX9, CALM1, CALML4, CALML5, CALML6, CETN1, CETN3, CETN4, MYH10, MYL1, MYL6B, MYO18A, TNNC2

Genes annotated directly: part of, IBA; IEA (19):
MYH11 MYH7 MYH16 MYH14 MYH2 MYH3 TNNC1 MYH9 LOC102153034 MYH13 MYH8 MYL3 MYO18B MYH1 CALM3 MYH7B MYL4 MYH15 MYH4

Genes annotated directly: part of, IBA (6):
- A0A8I3N433
- A0A8I3N4K0
- A0A8I3NNA5
- A0A8I3P5X9
- A0A8I3Q9G4
- MYL12B

GO term: myosin II complex
A myosin complex containing two class II myosin heavy chains, two myosin essential light chains and two myosin regulatory light chains. Also known as classical myosin or conventional myosin, the myosin II class includes the major muscle myosin of vertebrate and invertebrate muscle, and is characterized by alpha-helical coiled coil tails that self assemble to form a variety of filament structures.
Identifier: GO:0016460
Parent terms: is a myosin complex
Child terms with annotated genes: muscle myosin complex (2)
